# Monocyte-derived dendritic cell, Heart

Organism: Mus musculus
Source: CellMarker 2.0
Tissue: Heart
Condition: normal

Marker genes (1):
- Cd209a (CD209a antigen): experiment (PMID 35222420)

Cell Ontology: CL:0011031
Papers: Single-Cell RNA Sequencing Identifies Intra-Graft Population Heterogeneity in Acute Heart Allograft Rejection in Mouse. Frontiers in immunology 2022 (PMID 35222420)
